nuclear envelope organization
Homo sapiens, Harmonizome dataset GO Biological Process Annotations 2015

A process that is carried out at the cellular level which results in the assembly, arrangement of constituent parts, or disassembly of the nuclear envelope. (Gene Ontology, GO_0006998)

Link: http://amigo.geneontology.org/amigo/term/GO:0006998
Set type: biological process

Genes (62):
CCNB1, SYNE2, CCNB2, NUP43, NEK9, UBXN2A, NUP188, NUP210, BANF1, LMNA, NUP98, NEK6, UBXN2B, NUP35, NUP93, REEP3, PAFAH1B1, NUP153, ZMPSTE24, NUP54, NUP107, AAAS, NUP37, LPIN1, SUN1,
VRK1, SPAG4, PPP2CA, CTDNEP1, EMD, SUN5, NDEL1, PRKCB, CNEP1R1, TOR1A, ANKLE2, DMPK, NUP214, POM121, NUP85, PPP2R2A, SUN2, SEH1L, NUP58, PLK1, SUN3, NUP133, NUP205, NUP160, NUP88,
NSFL1C, NUP50, PPP2R1A, NUP155, CDK1, NUP42, NUP62, RAE1, TPR, RANBP2, REEP4, PRKCA
